Organism: Macaca mulatta
Source: Gene Ontology annotations
Aspect: biological process
Evidence codes: IEA electronic annotation

Genes annotated directly (1):
- SHH (sonic hedgehog signaling molecule): involved in, IEA

GO term: negative regulation of ureter smooth muscle cell differentiation
Any process that stops, prevents, or reduces the frequency, rate or extent of ureter smooth muscle cell differentiation.
Identifier: GO:2000062
Parent terms: is a negative regulation of smooth muscle cell differentiation; is a negative regulation of multicellular organismal process; is a regulation of ureter smooth muscle cell differentiation
Regulates: negatively regulates ureter smooth muscle cell differentiation
